Dpep3 (dipeptidase 3) (part 1 of 2)
Mus musculus, TFLink, small- and large-scale evidence

Targets (4398):
1700001O22Rik, 1700010I14Rik, 1700056E22Rik, 1700064H15Rik, 1810024B03Rik, 1810062G17Rik, 2010109A12Rik, 2210418O10Rik, 2310022A10Rik, 2410002F23Rik, 2700049A03Rik, 3110001I22Rik, 4930408O17Rik, 4930447C04Rik, 4930503L19Rik, 4930519P11Rik, 4930558K02Rik, 4933424G06Rik, 4933427D14Rik, 4933428G20Rik, 4933430I17Rik, 5730522E02Rik, 5730596B20Rik, 6820408C15Rik, 9130213A22Rik,
9430015G10Rik, A4galt, A830005F24Rik, A930004D18Rik, A930033H14Rik, AA474408, Aaas, Aacs, Aamdc, Aamp, Aar2, Aasdh, Abca17, Abca3, Abcb8, Abcc1, Abcc10, Abcc3, Abcc4, Abcc5, Abcd3, Abce1, Abcf2, Abcf3, Abcg2,
Abhd10, Abhd11, Abhd12, Abhd13, Abhd14a, Abhd14b, Abhd16a, Abhd17c, Abhd2, Abhd8, Abi2, Abitram, Abl1, Abl2, Ablim1, Abr, Abtb1, Abtb3, Acaa2, Acaca, Acacb, Acad9, Acadvl, Acap3, Acer2,
Acer3, Ache, Ackr4, Acot1, Acot4, Acot8, Acp2, Acp6, Acp7, Acsf3, Acsl3, Acss1, Actb, Actg1, Actl6a, Actn1, Actr1b, Actr3b, Acvr1, Acvr1c, Acvr2b, Adam11, Adam12, Adam15, Adam17,
Adam5, Adam9, Adamts7, Adamts9, Adamtsl2, Adamtsl3, Adamtsl4, Adap1, Adat1, Adck1, Adck2, Adck5, Adcy3, Adcy7, Adgra1, Adgrb1, Adgrb3, Adgre5, Adgrg1, Adgrg5, Adgrg6, Adgrl2, Adgrl3, Adh5, Adnp,
Ado, Adprh, Adprm, Adprs, Adrm1, Aebp2, Afap1l1, Aff1, Aff4, Afg1l, Afg3l1, Afg3l2, Agap1, Agap3, Agbl5, Agfg1, Agk, Ago1, Ago2, Ago3, Agpat1, Agpat3, Agtpbp1, Agtr1a, Ahcyl1,
Ahcyl2, Ahdc1, Ahnak, Aifm2, Aig1, Airim, Ajuba, Ak1, Ak2, Ak3, Ak4, Akap10, Akap11, Akap5, Akap7, Akap8l, Akip1, Akr1c18, Akr1c19, Akt1s1, Aktip, Alad, Aldh1a2, Aldh4a1, Aldh7a1,
Aldh9a1, Alg13, Alkbh2, Alkbh3, Alkbh4, Alkbh5, Aloxe3, Als2, Alyref2, Amacr, Amdhd1, Amdhd2, Amer1, Amfr, Amotl2, Amt, Amz2, Anapc10, Anapc15, Anapc2, Anapc5, Ang, Angel1, Ank, Ank1,
Ank2, Ankef1, Ankhd1, Ankle1, Ankrd1, Ankrd10, Ankrd13b, Ankrd16, Ankrd17, Ankrd24, Ankrd27, Ankrd28, Ankrd29, Ankrd35, Ankrd39, Ankrd40, Ankrd46, Ankrd52, Ankrd54, Ankrd6, Ankrd9, Anks1, Anks3, Ano4, Anp32a,
Anp32b, Anp32e, Antkmt, Anxa11, Anxa2, Anxa4, Aox1, Ap1ar, Ap1g1, Ap1m1, Ap2a1, Ap2m1, Ap2s1, Ap3b1, Ap3s2, Ap4b1, Ap4e1, Ap4m1, Ap5z1, Apaf1, Apba1, Apbb2, Apc, Apex1, Aph1a,
Aplf, Apoe, Appl1, Appl2, Aptx, Aqp11, Aqp3, Arap2, Arc, Arel1, Arf2, Arf5, Arf6, Arfgef1, Arfip2, Arhgap1, Arhgap17, Arhgap22, Arhgap26, Arhgap29, Arhgap4, Arhgap42, Arhgdia, Arhgef1, Arhgef10l,
Arhgef12, Arhgef17, Arhgef18, Arhgef5, Arhgef7, Arid1a, Arid1b, Arid3a, Arid3b, Arid3c, Arid4a, Arid5a, Ark2c, Ark2n, Arl14ep, Arl15, Arl2bp, Arl3, Arl4a, Arl6ip6, Arl8a, Arl8b, Armc5, Armc9, Arpc1a,
Arpc1b, Arpc4, Arrb1, Arrdc4, Arv1, Asap1, Asap2, Asb3, Asb8, Ash2l, Asic1, Asl, Asnsd1, Atad2, Atad2b, Atad3a, Atat1, Atf1, Atf7, Atg101, Atg13, Atg14, Atg16l1, Atg4b, Atic,
Atl2, Atn1, Atosa, Atp11a, Atp1a1, Atp1b1, Atp1b2, Atp2c1, Atp5f1b, Atp5f1d, Atp5f1e, Atp5mc1, Atp5mc3, Atp5mk, Atp5pd, Atp5po, Atp6v0c, Atp6v1d, Atp6v1e1, Atp6v1g2, Atp6v1h, Atp9a, Atp9b, Atpaf1, Atrip,
Atxn2, Atxn2l, Atxn7l2, Atxn7l3, AU041133, Aup1, Aurkaip1, Auts2, Axdnd1, Axin1, Azi2, Azin1, Azin2, B2m, B3galnt2, B3galt4, B3gnt2, B3gnt3, B3gnt7, B4galnt1, B4galnt4, B4galt2, B4galt4, B4galt5, B4galt6,
B4galt7, B4gat1, B9d1, Bacc1, Bag6, Bahcc1, Baiap2, Baiap2l2, Banp, Bap1, Barhl1, Basp1, Batf2, Batf3, Bbc3, Bbs12, Bbs9, Bbx, Bcam, Bcan, Bcar3, Bcas3, Bcat1, Bcat2, Bcl10,
Bcl2l1, Bcl2l11, Bcl2l2, Bcl3, Bcl7b, Bcl7c, Bcl9l, Bcor, Bend3, Bfar, Bhlha15, Bicc1, Bicd2, Bid, Birc3, Birc6, Blcap, Bloc1s1, Bloc1s3, Bloc1s4, Bloc1s5, Blzf1, Bmi1, Bmp2k, Bmp7,
Bmp8a, Bmpr1a, Bmpr1b, Bmpr2, Bms1, Bmyc, Bnc2, Bnip1, Bod1l, Bola1, Bola2, Bora, Bpgm, Bpifb5, Bptf, Braf, Brca1, Brca2, Brd1, Brd10, Brd2, Brd7, Brd9, Brk1, Brme1,
Brpf3, Brwd1, Bscl2, Bsn, Btaf1, Btbd19, Btbd2, Btbd8, Btg3, Btrc, Bub1b, C1qbp, C1ql4, C2cd3, C730034F03Rik, Ca11, Ca13, Ca14, Ca2, Ca3, Ca7, Caap1, Cab39, Cabin1, Cabp1,
Cacna1a, Cacna1h, Cacna2d4, Cacnb2, Cacnb3, Cacng2, Cacng3, Cacybp, Cadm4, Calcoco1, Calcoco2, Calm1, Calm2, Calm3, Calu, Camk1d, Camk2b, Camk2g, Camkk2, Camkmt, Camta1, Canx, Capn1, Capn10, Capn15,
Caprin1, Capzb, Carinh, Carmil3, Casd1, Caskin2, Casp2, Casp9, Cass4, Casz1, Cat, Cav2, Cbarp, Cbfa2t3, Cbfb, Cbll1, Cbln1, Cbln3, Cbr3, Cbx2, Cbx4, Cbx5, Cbx7, Cbx8, Cc2d1a,
Ccar1, Ccdc102a, Ccdc106, Ccdc107, Ccdc112, Ccdc122, Ccdc127, Ccdc136, Ccdc146, Ccdc15, Ccdc162, Ccdc163, Ccdc174, Ccdc191, Ccdc38, Ccdc40, Ccdc50, Ccdc57, Ccdc6, Ccdc61, Ccdc63, Ccdc71, Ccdc9, Ccdc90b, Ccdc97,
Cchcr1, Ccl25, Ccm2, Ccn1, Ccn3, Ccna2, Ccnb1ip1, Ccnd3, Ccnf, Ccni, Ccnjl, Ccnk, Ccnl1, Ccnl2, Ccno, Ccnq, Ccnt1, Ccny, Ccnyl1, Ccp110, Ccpg1, Ccsap, Ccser1, Cct4, Cct7,
Ccz1, Cd109, Cd24a, Cd276, Cd300lb, Cd320, Cd37, Cd44, Cd55, Cd63, Cdc16, Cdc20, Cdc26, Cdc34, Cdc40, Cdc42ep4, Cdc42se1, Cdc45, Cdc73, Cdca2, Cdca3, Cdca8, Cdh1, Cdh10, Cdh22,
Cdh24, Cdhr18, Cdk11b, Cdk13, Cdk14, Cdk16, Cdk2, Cdk2ap1, Cdk2ap2, Cdk5, Cdk5r1, Cdk5rap1, Cdk5rap2, Cdk8, Cdk9, Cdkl1, Cdkl2, Cdkn2a, Cdkn2aip, Cdpf1, Cdx1, Cdyl2, Cebpa, Cebpb, Cebpz,
Cebpzos, Cecr2, Celf2, Cenatac, Cenpb, Cenph, Cenpo, Cenpp, Cenps, Cenpu, Cenpx, Cep104, Cep128, Cep135, Cep19, Cep290, Cep68, Cep70, Cep72, Cep85, Cercam, Cerkl, Cert1, Cetn3, Cetn4,
Cfap126, Cfap20, Cfap210, Cfap251, Cfap298, Cfap52, Cgas, Cggbp1, Chadl, Champ1, Chchd2, Chchd3, Chchd4, Chchd7, Chd1, Chd2, Chd7, Chd8, Chd9, Chi3l1, Chid1, Chkb, Chmp2a, Chmp4b, Chn2,
Chordc1, Chpf, Chpt1, Chrna9, Chst10, Chst12, Chst14, Chst5, Chst8, Chtf18, Chuk, Ciao1, Ciao2a, Ciao3, Ciapin1, Cic, Cilk1, Cinp, Cirsr, Cish, Cit, Ciz1, Ckmt1, Cks1b, Clasrp,
Clcf1, Clcn4, Cldn7, Clec12a, Clec16a, Clec4g, Clic1, Clint1, Clk3, Clns1a, Clock, Clp1, Clpb, Clps, Clptm1l, Clspn, Clstn1, Cltc, Cluh, Cmas, Cmbl, Cmip, Cmklr2, Cmtm7, Cmtr2,
Cnbd2, Cnih2, Cnih3, Cnih4, Cnnm1, Cnnm3, Cnot1, Cnot10, Cnot11, Cnot2, Cnot3, Cnot6l, Cnpy1, Cnpy2, Cnr1, Cnst, Cntd1, Cntln, Coa4, Coa5, Cobl, Cobll1, Cog3, Cog5, Cog8,
Coil, Col15a1, Col25a1, Col4a1, Col4a2, Col7a1, Col8a2, Commd1, Commd1b, Commd2, Commd7, Comt, Comtd1, Cope, Copg2, Cops2, Cops7a, Cops7b, Cops8, Copz1, Coq3, Coq4, Coq5, Coq8b, Coq9,
Coro7, Cotl1, Cox14, Cox15, Cox18, Cox20, Cox5a, Cox6b1, Cox7a2, Cox7c, Coxfa4l3, Cpap, Cplx3, Cpne5, Cpne7, Cpped1, Cpsf1, Cpsf3, Cpsf4l, Cpsf6, Cpt1c, Crabp1, Cracd, Cracdl, Cracr2b,
Cradd, Crcp, Creb3l2, Crebl2, Crebrf, Crebzf, Creld1, Crem, Crip1, Cripto, Crmp1, Crocc, Crtc1, Crtc2, Crygn, Csf1, Csnk1d, Csnk1e, Cspg5, Cspp1, Csrnp2, Csrp2, Cst3, Cstad, Cstf2t,
Ctbp1, Ctbp2, Ctc1, Ctcf, Ctdspl, Ctnna1, Ctnna3, Ctnnd1, Ctnnd2, Ctsd, Ctsh, Ctsl, Ctu1, Ctu2, Ctxn2, Cuedc1, Cuedc2, Cul4a, Cul4b, Cul7, Cul9, Cutc, Cux1, Cux2, Cwc22,
Cx3cl1, Cxadr, Cxcl11, Cxxc4, Cxxc5, Cyb561d2, Cyb5r1, Cyhr1, Cyp1a1, Cyren, Cyrib, Cyth1, Cyth2, Czib, D16Ertd472e, D2hgdh, D330020A13Rik, D430041D05Rik, D8Ertd738e, D930020B18Rik, Dab1, Dab2ip, Dact2, Dag1, Dagla,
Daglb, Dalrd3, Dap3, Dapk3, Dars1, Daxx, Dazap1, Dbi, Dcaf1, Dcaf10, Dcaf13, Dcaf15, Dcaf17, Dcaf6, Dcaf7, Dcakd, Dclk2, Dclre1b, Dcp1a, Dcps, Dctd, Dctn2, Dctn4, Dctn5, Dcun1d4,
Dcun1d5, Ddb1, Ddhd1, Ddi2, Ddit3, Ddit4, Ddost, Ddr1, Ddr2, Ddx1, Ddx10, Ddx19a, Ddx20, Ddx21, Ddx23, Ddx49, Ddx55, Ddx56, Dedd, Dedd2, Dek, Dele1, Dennd2a, Dennd2b, Dennd2c,
Dennd4b, Dennd6b, Denr, Derl2, Des, Desi1, Det1, Dffa, Dffb, Dgat1, Dgke, Dguok, Dhcr24, Dhodh, Dhrs13, Dhx29, Dhx30, Dhx33, Dhx38, Dhx8, Diaph1, Dipk1a, Dipk1c, Dipk2a, Dis3l2,
Dixdc1, Dlc1, Dlg5, Dlgap4, Dlx1, Dlx4, Dlx6, Dmac1, Dmap1, Dmpk, Dmrt3, Dna2, Dnaaf1, Dnaaf4, Dnah14, Dnah17, Dnah6, Dnai2, Dnai7, Dnajb14, Dnajb2, Dnajb4, Dnajb5, Dnajb6, Dnajb8,
Dnajc10, Dnajc11, Dnajc2, Dnajc22, Dnajc4, Dnajc6, Dnali1, Dnase2a, Dnhd1, Dnlz, Dnm1, Dnm2, Dnmt3a, Dnmt3b, Dnttip2, Dock10, Dock4, Dock5, Dock7, Dock8, Dok7, Dot1l, Dpf1, Dph5, Dpm1,
Dpp9, Dppa5a, Dpy19l4, Dram1, Dram2, Draxin, Drc3, Drd1, Drd2, Drg2, Dsg2, Dst, Dstn, Dstyk, Dtd1, Dtl, Dtnb, Dtwd1, Dtx1, Dtx2, Dus1l, Dus2, Dus3l, Dus4l, Dusp1,
Dusp10, Dusp15, Dusp5, Dusp6, Dux, Duxf4, Dvl2, Dvl3, Dym, Dync1i2, Dync2h1, Dynlt1, Dyrk2, Dzip1, E030030I06Rik, E130114P18Rik, E2f2, E2f5, E2f6, E2f7, Eaf1, Eapp, Ebag9, Ebf2, Ebi3,
Ecd, Ece1, Ece2, Echdc2, Eci1, Ecsit, Edc4, Eddm13, Edem3, Edf1, Eef1akmt1, Eef1akmt2, Eef1akmt4, Eef1b2, Eef2k, Eefsec, Efcab9, Efcc1, Efemp2, Efna2, Efna3, Efr3a, Egflam, Egln2, Egr2,
Egr3, Ehbp1, Ehd1, Ehd2, Ehmt1, Eid1, Eid2, Eif1a, Eif2ak1, Eif2ak3, Eif2b1, Eif2b4, Eif2b5, Eif2s1, Eif2s2, Eif3b, Eif3c, Eif3g, Eif3i, Eif3l, Eif4a1, Eif4a2, Eif4a3, Eif4e, Eif4e2,
Eif4e3, Eif4h, Eif5, Elapor2, Elavl1, Elf1, Elf2, Elk3, Elk4, Elmo2, Eloc, Elovl2, Elovl4, Elovl6, Elp1, Elp2, Elp6, Emb, Emc3, Emc7, Eme2, Emg1, Enah, Enkd1, Eno1,
Eno2, Entpd7, Entr1, Entrep3, Eny2, Eogt, Eomes, Ep400, Epb41l2, Epb41l4a, Epb41l4b, Epb41l5, Epc1, Epc2, Epha2, Ephb3, Ephb4, Ephb6, Epm2a, Epm2aip1, Epn1, Epo, Epop, Eprs1, Eps15,
Erbb2, Erbb3, Erbin, Erc1, Erc2, Ercc1, Eri2, Erlec1, Erlin1, Erlin2, Ermp1, Ero1a, Erp29, Erp44, Esam, Esco1, Esrra, Esrrb, Esyt1, Esyt2, Etfbkmt, Etfdh, Etfrf1, Etl4, Etnk1,
Etnk2, Ets1, Ets2, Etv1, Etv4, Etv5, Etv6, Evc, Evi5l, Exd2, Exoc2, Exoc3, Exoc6b, Exoc7, Exoc8, Exosc4, Extl2, Eya1, Ezr, F2rl1, Faap20, Fabp3, Fadd, Fads2, Fads6,
Faf1, Fah, Fahd1, Fahd2a, Faim2, Fam110a, Fam117b, Fam131a, Fam133b, Fam13b, Fam13c, Fam149b, Fam161a, Fam162a, Fam169a, Fam171a1, Fam174c, Fam185a, Fam193a, Fam199x, Fam222b, Fam227b, Fam229a, Fam234b, Fam241b,
Fam3c, Fam43a, Fam53b, Fam72a, Fam76a, Fam78a, Fam78b, Fam81a, Fam89b, Fam8a1, Fancd2, Fancd2os, Fanci, Fancl, Far1, Farsa, Fasn, Fastkd1, Fastkd3, Fastkd5, Faxc, Fbh1, Fblim1, Fbln5, Fbln7,
Fbrsl1, Fbxl18, Fbxl20, Fbxl9, Fbxo10, Fbxo11, Fbxo15, Fbxo17, Fbxo21, Fbxo27, Fbxo30, Fbxo31, Fbxo36, Fbxo39, Fbxo46, Fbxo48, Fbxo6, Fbxw2, Fbxw4, Fbxw7, Fbxw8, Fcf1, Fcho1, Fchsd2, Fdft1,
Fdx1, Fdx2, Fem1a, Fem1b, Fermt2, Fev, Fgd5, Fgf15, Fgf18, Fgf2, Fgf4, Fgfr1, Fgfr2, Fh1, Fhip2b, Fhl1, Fhl3, Fibcd1, Fibp, Fign, Fkbp10, Fkbp1a, Fkbp5, Fkbp8, Flad1,
Flnc, Flot1, Fmc1, Fmnl3, Fnbp1l, Fndc1, Fndc10, Fndc3a, Fnip1, Fnip2, Foxa2, Foxa3, Foxf1, Foxh1, Foxj2, Foxj3, Foxk2, Foxm1, Foxn3, Foxn4, Foxo1, Foxo3, Foxp1, Foxp4, Foxred1,
Foxred2, Fpgt, Fra10ac1, Fras1, Frg1, Frg2f1, Frmd4a, Frmd5, Frmpd1, Frrs1, Frrs1l, Frs2, Frs3, Fryl, Fscn1, Fstl1, Fstl3, Ftl1, Fto, Fubp1, Fubp3, Furin, Fxr1, Fxyd5, Fyco1,
Fzd10, Fzr1, G2e3, G3bp1, G430095P16Rik, G6pc3, Gab2, Gabbr1, Gabpb1, Gadd45b, Gadd45g, Galk2, Galnt11, Galnt2, Galnt9, Galr3, Gapdh, Gapvd1, Gata2, Gata3un, Gata6, Gatad2a, Gatad2b, Gatc, Gba2,
Gbf1, Gbx1, Gcat, Gcdh, Gch1, Gck, Gcn1, Gdf9, Gemin2, Gemin7, Gen1, Get4, Gfm2, Gfra2, Gfra4, Gfus, Ggact, Ggct, Ggnbp1, Ggnbp2, Ggt1, Ggta1, Gid8, Gin1, Ginm1,
Gins1, Gipc3, Git2, Gjb3, Gjc1, Gk5, Gkap1, Glcci1, Gle1, Glg1, Glipr2, Glis1, Glis2, Glis3, Glp1r, Glra1, Glrx5, Gls, Gm10295, Gm10715, Gm10717, Gm10718, Gm10719, Gm10720, Gm10722,
Gm10800, Gm10840, Gm11168, Gm11175, Gm11627, Gm14401, Gm15217, Gm17535, Gm20390, Gm20458, Gm20521, Gm20604, Gm20661, Gm20695, Gm20696, Gm20715, Gm21738, Gm26920, Gm26938, Gm26965, Gm28047, Gm28557, Gm29394, Gm29427, Gm3336,
Gm3625, Gm42674, Gm42688, Gm42878, Gm43552, Gm44503, Gm5447, Gm5468, Gm5475, Gm6658, Gm6871, Gm973, Gm9776, Gm9925, Gm9958, Gmfg, Gmip, Gmpr, Gmpr2, Gna11, Gna12, Gnai1, Gnai2, Gnas, Gnb1,
Gnb2, Gne, Gng10, Gng12, Gng13, Gnl1, Gnl2, Gnpda1, Gnpnat1, Golga1, Golph3l, Got1, Got2, Gpaa1, Gpat3, Gpatch11, Gpatch8, Gpbp1, Gpc1, Gpc4, Gpc6, Gpcpd1, Gpi1, Gpr108, Gpr12,
Gpr135, Gpr149, Gpr19, Gpr63, Gpr68, Gprc5c, Gprin1, Gps2, Gpsm2, Gpx1, Gpx4, Gramd2a, Gramd4, Grb10, Grcc10, Grid1, Grik4, Grin2c, Grk3, Grk4, Grk6, Gsap, Gsdmd, Gsk3a, Gspt1,
Gsta4, Gstcd, Gstp3, Gsx1, Gtf2a1, Gtf2e2, Gtf2h1, Gtf2h3, Gtf2i, Gtf2ird1, Gtf2ird2, Gtf3c3, Gtf3c5, Gtf3c6, Gtpbp1, Gtpbp2, Gtpbp3, Gtpbp4, Gtpbp6, Gucd1, Gucy1a2, Guf1, Gyg1, Gys1, H1f2,
H1f3, H2-K1, H2az1, H2az2, H2bc21, H2bc4, H3-3a, H3c2, H4c1, H60b, Hacl2, Hagh, Harbi1, Has3, Haspin, Hat1, Haus5, Haus6, Hax1, Hbp1, Hcfc1r1, Hcfc2, Hcn4, Hcrtr1, Hdac11,
Hdac4, Hddc3, Hdgf, Hdgfl2, Hdhd2, Hdhd5, Hdlbp, Heatr5b, Hebp1, Heca, Hectd1, Heg1, Hells, Helq, Helt, Helz, Hemk1, Hepacam2, Herpud2, Hes1, Hfm1, Hhat, Hilpda, Hinfp, Hint2,
Hint3, Hip1, Hipk1, Hipk2, Hira, Hivep2, Hjurp, Hk1, Hk2, Hk3, Hlf, Hmbox1, Hmces, Hmcn2, Hmg20a, Hmga1, Hmga2, Hmgb1, Hmgb2, Hmgcs1, Hmgn1, Hmgn2, Hmgxb3, Hmgxb4, Hmox1,
Hnrnpa2b1, Hnrnpc, Hnrnpd, Hnrnpf, Hnrnph3, Hnrnpl, Hnrnpr, Hnrnpu, Homer3, Hoxa11, Hoxa5, Hoxb9, Hoxc6, Hoxc9, Hoxd8, Hp1bp3, Hpca, Hps1, Hps4, Hps5, Hrh3, Hs3st4, Hs6st1, Hsd17b11, Hsd17b14,
Hsd17b2, Hsd17b8, Hsdl1, Hsp90aa1, Hsp90ab1, Hspa4, Hspa5, Hspa8, Hspa9, Hspd1, Hspe1, Hsph1, Htra1, Htra2, Hunk, Hus1, Hyal1, Hyal2, Hycc2, Hyls1, Hyou1, Iah1, Iba57, Ica1l, Icosl,
Idh1, Idh3a, Ier3ip1, Ier5l, Iffo1, Ifi203, Ifnar1, Ifnk, Ifrd2, Ift20, Ift25, Ift27, Ift46, Ift80, Ift88, Igdcc3, Igdcc4, Igf2bp1, Igf2bp3, Ighmbp2, Ighv1-67, Igsf3, Igsf9, Igsf9b, Ikbkb,
Ikzf2, Il15ra, Il1rap, Il1rl1, Il4i1, Il7, Ilf2, Ilk, Ilrun, Impa2, Impact, Impdh1, Inafm2, Inava, Inf2, Ing3, Ing5, Inip, Inka1, Ino80, Ino80b, Inpp5d, Inpp5e, Inpp5f, Insc,
Insig1, Insr, Insyn1, Insyn2a, Ints10, Ints12, Ints13, Ints14, Ints2, Ints4, Ints5, Ints9, Invs, Ipo5, Ippk, Iqank1, Iqsec1, Irak2, Irak3, Irf1, Irf2, Irf2bpl, Irgq, Irx2, Isca1,
Iscu, Isg20l2, Isl1, Ism1, Ism2, Isoc1, Isoc2b, Ist1, Isy1, Itfg2, Itga5, Itgav, Itgb1bp1, Itgb3, Itgb3bp, Itgb4, Itgb5, Itpa, Itpk1, Itpka, Itpkc, Itpr3, Itsn2, Ivns1abp, Izumo1,
Izumo2, Jade1, Jade2, Jade3, Jag1, Jag2, Jagn1, Jak2, Jak3, Jakmip1, Jarid2, Jmjd1c, Jmjd4, Jmjd6, Josd1, Josd2, Jph3, Jpt2, Jtb, Junb, Jup, Kalrn, Kank2, Kank3, Kank4,
Kansl1, Kansl2, Kansl3, Kat6a, Kat6b, Katnb1, Katnbl1, Kbtbd11, Kbtbd4, Kbtbd7, Kcnab1, Kcnab2, Kcnb1, Kcnc1, Kcnh1, Kcnh2, Kcnh4, Kcnip2, Kcnip3, Kcnj4, Kcnj8, Kcnk12, Kcnn2, Kcnq1, Kcnq5,
Kcnt1, Kcp, Kctd12, Kctd15, Kctd2, Kctd4, Kctd5, Kctd9, Kdelr2, Kdelr3, Kdg4, Kdm2b, Kdm3b, Kdm4b, Kdm5a, Kdm5b, Kdm7a, Keap1, Khdrbs1, Khdrbs3, Khnyn, Khsrp, Kiaa0100, Kiaa1522, Kif17,
Kif18a, Kif24, Kif2c, Kif7, Kifc1, Kirrel1, Kitl, Klc1, Klc3, Klc4, Klf10, Klf11, Klf13, Klf15, Klf2, Klf3, Klhdc1, Klhdc2, Klhdc4, Klhdc8b, Klhl10, Klhl15, Klhl20, Klhl28, Klhl35,
Kmt2a, Kmt2e, Kmt5b, Kmt5c, Knl1, Kremen1, Krr1, Krt80, Ksr2, Kxd1, Kyat1, L1td1, Lacc1, Lactb2, Lama1, Lama3, Lamtor1, Lamtor2, Lancl1, Laptm5, Large2, Lars1, Lars2, Lasp1, Lats2,
Lbr, Lbx1, Lca5, Lcorl, Ldah, Ldb1, Ldha, Ldlr, Ldlrad3, Ldlrad4, Lect2, Lef1, Lemd1, Lep, Leprot, Letm2, Letmd1, Lfng, Lgals1, Lgals3, Lgi2, Lhfpl5, Lhfpl7, Lhx1, Lhx2,
Lhx4, Lhx5, Lias, Lif, Lig4, Limd2, Limk2, Lin28a, Lin37, Lin54, Lipt1, Litaf, Lix1l, Llgl1, Llph, Lmbrd1, Lmln, Lmna, Lmnb1, Lmntd1, Lmo4, Lmod3, Lmtk3, Lnx2, Lonp1,
Lonrf2, Loxl4, Lpar1, Lpar2, Lpcat3, Lpcat4, Lpgat1, Lpin1, Lpp, Lrch4, Lrfn1, Lrfn3, Lrfn4, Lrig1, Lrp1, Lrp2, Lrrc2, Lrrc24, Lrrc4, Lrrc42, Lrrc45, Lrrc51, Lrrc59, Lrrc7, Lrrc74b,
Lrrc75a, Lrrc8d, Lrrfip1, Lrrfip2, Lrriq3, Lrriq4, Lrwd1, Lsg1, Lsm10, Lsm14b, Lsm2, Lsm4, Lsm6, Lsp1, Lta4h, Ltbp1, Ltbp4, Luc7l, Lurap1, Ly6g6d, Lypd6, Lypla1, Lypla2, Lyrm2, Lysmd1,
Lzic, Lzts2, M6pr, Maco1, Macroh2a1, Mad1l1, Mad2l2, Maea, Maf, Maf1, Magi2, Maip1, Mak16, Maml2, Maml3, Man1b1, Man2a2, Man2c1, Manba, Manbal, Manf, Mansc1, Map1s, Map3k1, Map3k12,
Map3k3, Map3k4, Map3k7, Map3k8, Map4, Map4k2, Map4k3, Map4k4, Map7d1, Mapk11, Mapk14, Mapk4, Mapk6, Mapk8ip2, Mapk8ip3, Mapkapk5, Mapt, Marchf1, Marchf10, Marchf6, Marchf8, Marcksl1, Mark4, Mars1, Maskbp3,
Mast1, Matr3, Max, Mb21d2, Mbd2, Mbd3, Mbd6, Mbip, Mblac2, Mbnl1, Mboat7, Mbtd1, Mcc, Mcfd2, Mcl1, Mcm3, Mcm3ap, Mcm7, Mcoln1, Mcph1, Mcrip1, Mcrs1, Mdfic, Mdga2, Mdk,
Mdm2, Mdm4, Mdn1, Me2, Mecp2, Med1, Med13l, Med14, Med16, Med19, Med27, Med29, Med30, Med6, Medag, Mef2d, Megf11, Meiosin, Meis2, Memo1, Men1, Met, Metap1, Metap1d, Mettl14,
Mettl15, Mettl21a, Mettl23, Mettl25b, Mettl26, Mettl5, Mettl6, Mettl8, Mettl9, Mex3a, Mex3b, Mfap1a, Mfap1b, Mfhas1, Mfn2, Mfsd11, Mfsd12, Mfsd2b, Mga, Mgat3, Mgat4b, Mgat5b, Mgll, Mgst3, Mia2,
Micall1, Mideas, Midn, Mief1, Mien1, Mier2, Mif4gd, Mindy2, Minpp1, Mipep, Mipol1, Mis12, Mis18bp1, Misp3, Mitd1, Mitf, Mix23, Mkks, Mknk2, Mkrn2, Mkrn3, Mkx, Mlec, Mlf1, Mlf2,
Mlh1, Mllt10, Mllt11, Mllt6, Mlxipl, Mmachc, Mmadhc, Mme, Mmgt2, Mmp16, Mmp17, Mms19, Mndal, Mnmip1, Mnx1, Mob1b, Mob4, Mogat1, Mon1b, Mon2, Morc1, Morc2a, Morf4l1, Morf4l2, Mov10,
Mpc1, Mpc2, Mpped2, Mpv17, Mpv17l, Mpv17l2, Mpz, Mras, Mreg, Mrgprf, Mrpl1, Mrpl12, Mrpl13, Mrpl2, Mrpl20, Mrpl21, Mrpl24, Mrpl3, Mrpl30, Mrpl33, Mrpl34, Mrpl40, Mrpl43, Mrpl44, Mrpl50
